(S)-citramalyl-CoA lyase activity
Canis lupus familiaris, Gene Ontology annotations

Catalysis of the reaction: (3S)-citramalyl-CoA = acetyl-CoA + pyruvate.

Identifier: GO:0047777
Parent terms: is a oxo-acid-lyase activity
Aspect: molecular function
Evidence codes: IEA electronic annotation

Genes annotated directly (1):
- CLYBL (citramalyl-CoA lyase): enables, IEA
